microRNA set: Fentanyl
Species: Rattus norvegicus
Database: miEAA, SM2miR mature

microRNAs (1):
rno-miR-190a-5p
